FLT1 (fms related receptor tyrosine kinase 1)
Homo sapiens, KEA3, STRING library

Content: functional partners from STRING

Associated proteins (1538):
A1BG-AS1, ABCA1, ABCA4, ABCB1, ABCB5, ABCB6, ABCC1, ABCC6, ABCG2, ABI1, ABL1, ABL2, ACE, ACKR3, ACTA1, ACTA2, ACTB, ACTC1, ACTG1, ACVR1, ACVR1B, ACVR1C, ACVRL1, ADAM10, ADAM12,
ADAM17, ADAMTS1, ADGRA2, ADGRA3, ADGRB1, ADGRE1, ADGRL4, ADIPOQ, ADM, ADORA1, ADORA2A, AFF4, AFP, AGER, AGO2, AGRN, AGT, AGTR1, AGTR2, AKT1, AKT2, AKT3, ALB, ALCAM, ALDH1A1,
ALDOA, ALK, ALOX15, ALPI, ALPL, AMBP, AMOT, ANG, ANGPT1, ANGPT2, ANGPT4, ANGPTL1, ANGPTL2, ANGPTL3, ANGPTL4, ANK2, ANK3, ANKS1A, ANKS1B, ANOS1, ANPEP, ANTXR1, ANXA2, ANXA5, APAF1,
APLN, APLNR, APOB, APOBEC3G, APOE, APP, AQP4, AR, ARAF, AREG, ARF1, ARF3, ARF4, ARF5, ARG1, ARG2, ARHGAP35, ARL17A, ARL17B, ARMS2, ARNT, ARRB1, ARRDC3, ARVCF, ARX,
ASB5, ASB9, ATF2, ATM, ATP7A, ATP7B, ATR, AXIN1, AXIN2, AXL, AZU1, B2M, B4GALT5, BANK1, BAZ2A, BAZ2B, BCAM, BCAN, BCAR1, BCL2L1, BCL2L11, BCL6, BCR, BDNF, BECN1,
BEND3, BGLAP, BGN, BIRC2, BIRC3, BIRC5, BMERB1, BMI1, BMP1, BMP10, BMP2, BMP3, BMP4, BMP6, BMP7, BMPR1A, BMPR1B, BMPR2, BNIP3, BNIP3L, BOC, BPIFB6, BRAF, BRCA1, BRCA2,
BRD2, BSG, BST2, BTC, BTK, C1QBP, C2, CA2, CA4, CA9, CADM1, CADM3, CADM4, CALCA, CALR, CALU, CAMLG, CASP3, CASP8, CASP9, CAT, CAV1, CBL, CBLB, CBLC,
CCBE1, CCL1, CCL11, CCL13, CCL17, CCL18, CCL2, CCL20, CCL21, CCL22, CCL24, CCL26, CCL3, CCL4, CCL4L1, CCL5, CCL7, CCL8, CCN1, CCN2, CCNA2, CCNB1, CCND1, CCND2, CCNE1,
CCNE2, CCR1, CCR2, CCR3, CCR4, CCR5, CCR7, CD101, CD163, CD19, CD200, CD209, CD22, CD24, CD248, CD274, CD28, CD2AP, CD33, CD34, CD38, CD4, CD40, CD40LG, CD44,
CD47, CD63, CD68, CD69, CD80, CD86, CD9, CDC25A, CDC25B, CDC42, CDC42BPB, CDH1, CDH11, CDH13, CDH17, CDH2, CDH5, CDK2, CDK4, CDKN1A, CDKN1B, CDKN2A, CDKN3, CDX1, CDX2,
CDX4, CEACAM5, CEACAM8, CEBPA, CENPE, CENPF, CFB, CFH, CFHR1, CFHR3, CFI, CFP, CGB3, CGB7, CGB8, CGNL1, CHCHD1, CHEK1, CHEK2, CHGA, CHI3L1, CHIC2, CHKA, CHL1, CHST14,
CIP2A, CLDN5, CLEC11A, CLEC14A, CLEC4A, CLEC4E, CLEC4M, CLEC5A, CLEC6A, CLK1, CLK4, CLPTM1L, CLTC, CLTCL1, CNMD, CNN1, CNTLN, COG5, COL14A1, COL18A1, COL1A1, COL1A2, COL3A1, COL4A1, COL4A2,
COL4A3, COL6A1, COMT, CORT, CREB1, CREBBP, CRK, CRKL, CRP, CRYAA, CRYAB, CSF1, CSF1R, CSF2, CSF2RA, CSF3, CSH1, CSH2, CSK, CSMD2, CSMD3, CSPG4, CST3, CTAG1B, CTBS,
CTLA4, CTNNB1, CTSB, CTSG, CTSK, CTTN, CUL2, CX3CL1, CX3CR1, CXCL1, CXCL10, CXCL11, CXCL12, CXCL2, CXCL3, CXCL5, CXCL6, CXCL8, CXCL9, CXCR1, CXCR2, CXCR3, CXCR4, CYBB, CYCS,
CYP19A1, CYP2D6, CYP3A4, CYP3A5, CYP4V2, DAB2, DAB2IP, DCBLD2, DCK, DCN, DCX, DDAH2, DDIT3, DDIT4, DDR1, DDR2, DDX41, DDX53, DECR1, DEFB103A, DEFB103B, DHFR, DHH, DICER1, DIRAS3,
DKK1, DLG4, DLL1, DLL3, DLL4, DNMT3A, DNTT, DOCK1, DOCK2, DOCK3, DOCK4, DOCK5, DOK1, DOK2, DOK3, DOK4, DOK5, DOK6, DPP4, DRD1, DRD2, DRD3, DRD4, DRD5, DROSHA,
DTYMK, DUSP5, DUSP6, DYRK1A, DYRK1B, E2F1, ECE1, ECSCR, ECT2L, EDA, EDN1, EDNRA, EDNRB, EEA1, EFEMP1, EFNA1, EFNA2, EFNA3, EFNA4, EFNA5, EFNB1, EFNB2, EFNB3, EFS, EGF,
EGFL7, EGFLAM, EGFR, EGLN1, EGLN2, EGLN3, EGR1, EGR2, EIF2AK3, EIF4E, EIF4EBP1, EIF5B, ELAVL1, ELAVL4, ELMO1, ELMO2, ELMO3, ELN, EMCN, EML4, ENG, ENTHD1, EP300, EPAS1, EPCAM,
EPHA1, EPHA10, EPHA2, EPHA3, EPHA4, EPHA5, EPHA6, EPHA7, EPHB1, EPHB2, EPHB3, EPHB4, EPHB6, EPHX1, EPN1, EPN2, EPN3, EPO, EPOR, EPS8, EPYC, ERBB2, ERBB3, ERBB4, ERCC6,
EREG, ERG, ERO1A, ERP29, ERRFI1, ERVW-1, ESAM, ESM1, ESR1, ESR2, ESRRA, ETAA1, ETS1, ETS2, ETV2, ETV6, EWSR1, EXOC2, EYS, EZH2, F2, F2R, F3, F5, F8,
FABP4, FAS, FASLG, FASTKD1, FASTKD5, FAU, FBLN5, FBXW7, FCER2, FCGR1A, FCGR1BP, FCGR2A, FCGR2B, FEN1, FER, FGF1, FGF10, FGF11, FGF12, FGF13, FGF14, FGF16, FGF17, FGF18, FGF19,
FGF2, FGF20, FGF21, FGF22, FGF23, FGF3, FGF4, FGF5, FGF6, FGF7, FGF8, FGF9, FGFR1, FGFR2, FGFR3, FGFR4, FGL1, FGR, FIZ1, FLI1, FLII, FLNA, FLNB, FLRT3, FLT3,
FLT3LG, FLT4, FMN1, FMNL2, FMNL3, FMOD, FN1, FOLH1, FOS, FOXA2, FOXB1, FOXC1, FOXC2, FOXE1, FOXF1, FOXM1, FOXN3, FOXO1, FOXO3, FOXP3, FOXRED1, FRK, FRS2, FRS3, FRZB,
FST, FSTL3, FTL, FURIN, FUT4, FYN, FZD1, FZD4, GABARAP, GABARAPL1, GABARAPL2, GABRA1, GADD45A, GAPDH, GATA1, GATA2, GATA3, GATA4, GATA6, GATAD1, GCM1, GCM2, GDF15, GDF2, GDF3,
GDNF, GFAP, GGT1, GGT2P, GGTLC3, GIPC1, GJA1, GJA4, GJA5, GLI1, GLI2, GNA12, GNA14, GNAI1, GNB1L, GNRH1, GOLGA7, GP1BA, GPC1, GPC3, GPT, GRAP, GRAP2, GRAPL, GRB10,
GRB2, GRP, GSTP1, GSX2, GTF2I, GUCA1A, GUCY1B1, GZMB, H3-7, HAND2, HAO2, HAPLN1, HAPLN2, HAUS3, HBEGF, HBG1, HCK, HCLS1, HDAC1, HDAC6, HDAC7, HDAC9, HDGF, HEY1, HEY2,
HGF, HHEX, HHIP, HIF1A, HIF1AN, HIF3A, HIPK4, HK1, HLA-A, HLA-C, HMCN1, HMCN2, HMGB1, HMGCR, HMOX1, HMOX2, HNF1A, HNF4A, HNRNPL, HOXA4, HOXA5, HOXA9, HOXB2, HOXB3, HOXB4,
HOXB5, HOXD3, HPGDS, HPRT1, HPSE, HRAS, HRG, HSD17B6, HSP90AA1, HSP90AB1, HSPA4, HSPB1, HSPB2, HSPB3, HSPG2, HTRA4, IARS1, IBSP, ICAM1, ICAM2, ICAM3, ID1, ID2, ID3, ID4,
IDH1, IDH2, IDO1, IFNA1, IFNA17, IFNA2, IFNA21, IFNB1, IFNG, IFNL1, IGDCC3, IGF1, IGF1R, IGF2, IGF2BP3, IGF2R, IGFBP1, IGFBP2, IGFBP3, IGFBP4, IGFBP7, IGFBPL1, IGSF3, IGSF8, IHH,
IKBKB, IKBKE, IL10, IL11, IL13, IL15, IL16, IL17A, IL18, IL1A, IL1B, IL1R1, IL1R2, IL2, IL2RG, IL3, IL32, IL34, IL3RA, IL4, IL4R, IL5, IL6, IL6R, IL7,
INHA, INHBA, INS, INSR, IRF3, IRS1, ISG15, ISL1, ISLR, ITGA1, ITGA2, ITGA2B, ITGA4, ITGA5, ITGA6, ITGA9, ITGAM, ITGAV, ITGAX, ITGB1, ITGB2, ITGB3, ITGB4, ITGB5, ITGB8,
ITPKB, ITPKC, JAG1, JAG2, JAK1, JAK2, JAK3, JCAD, JMJD6, JUN, KDR, KIF11, KIF20A, KIR2DL1, KIT, KITLG, KL, KLB, KLF2, KLF4, KLF5, KLK3, KLRK1, KNG1, KRAS,
KRT14, KRT18, KRT19, KRT5, KRT7, LAMA4, LAMC2, LAPTM4A, LCK, LCN2, LCT, LCTL, LDB2, LDHA, LDLR, LEF1, LEP, LEPR, LGALS1, LGALS13, LGALS3, LGR5, LHCGR, LIF, LILRB2,
LINGO1, LMNA, LMO2, LOX, LPAR1, LPL, LRFN5, LRIT1, LRIT3, LRP1, LRP1B, LRP2, LRP4, LRP5, LRP5L, LRP6, LRP8, LRRC32, LRRC63, LRRK1, LRRK2, LRRN2, LRRTM1, LUM, LY6K,
LY75, LYN, LYVE1, MAF, MAFF, MAG, MANF, MAP1LC3A, MAP1LC3B, MAP1LC3B2, MAP1LC3C, MAP2K1, MAP2K2, MAP2K7, MAP3K10, MAP3K11, MAP3K21, MAP3K9, MAPK1, MAPK10, MAPK11, MAPK14, MAPK3, MAPK8, MAPK9,
MAPKAPK5, MARCHF7, MBL2, MC1R, MCAM, MCL1, MDK, MDM2, MED13, MEF2C, MEN1, MEOX2, MEST, MET, MGMT, MIA3, MICAL2, MIF, MITF, MKI67, MLH1, MME, MMP1, MMP10, MMP11,
MMP12, MMP13, MMP14, MMP15, MMP16, MMP17, MMP2, MMP20, MMP24, MMP25, MMP27, MMP3, MMP7, MMP8, MMP9, MMRN2, MMS19, MPL, MPO, MRAP, MRAS, MRC1, MRC2, MRPL53, MRPS31,
MSC, MST1R, MSTN, MTCL2, MTFMT, MTHFR, MTIF3, MTOR, MUC1, MUSK, MXRA8, MYC, MYCL, MYCN, MYD88, MYH11, MYL7, MYOCD, MYOD1, MYOM2, NACC1, NANOG, NCAM1, NCK1, NCK2,
NCOA1, NCOR1, NCOR2, NDUFA1, NDUFAF1, NDUFB5, NDUFS2, NDUFS5, NEDD8, NEDD8-MDP1, NEFH, NEFL, NEFM, NES, NEURL1, NF1, NF2, NFAT5, NFATC1, NFATC2, NFATC3, NFKB1, NGF, NGFR, NID1,
NKX2-1, NKX2-5, NME1, NME1-NME2, NME2, NME4, NOG, NOS1, NOS2, NOS3, NOTCH1, NOTCH2, NOTCH3, NOTCH4, NOX4, NPHS1, NPHS2, NPM1, NPPA, NPS, NR2F2, NR3C1, NR3C2, NR4A1, NRARP,
NRAS, NRG1, NRG2, NRG3, NRG4, NRGN, NRP1, NRP2, NT5C2, NT5DC3, NT5E, NTF3, NTF4, NTN1, NTN3, NTN5, NTNG1, NTNG2, NTRK1, NTRK2, NTRK3, NTS, NUCLEOLIN, OASL, OCLN,
OGN, OLR1, OPTC, OR2T34, OXA1L, PAIP2, PAN3, PAPPA, PAPPA2, PARD3, PARD3B, PARK7, PARP1, PAX3, PAX5, PAX6, PAX7, PAX8, PBRM1, PCBP1, PCDH12, PCSK9, PDCD1, PDCD1LG2, PDCD4,
PDE6B, PDGFA, PDGFB, PDGFC, PDGFD, PDGFRA, PDGFRB, PDGFRL, PDPN, PDX1, PECAM1, PF4, PFKFB3, PGD, PGF, PGK1, PGR, PHACTR1, PI3, PIDD1, PIGF, PIK3AP1, PIK3C2B, PIK3C3, PIK3CA,
PIK3CB, PIK3CD, PIK3CG, PIK3R1, PIK3R2, PIK3R3, PIM1, PINK1, PKDREJ, PKM, PLA2G6, PLAT, PLAU, PLAUR, PLCB1, PLCB2, PLCB3, PLCB4, PLCD1, PLCD3, PLCD4, PLCE1, PLCG1, PLCG2, PLCH1,
PLCH2, PLCL1, PLCL2, PLCZ1, PLD1, PLD2, PLEKHA1, PLG, PLK1, PLPP3, PLVAP, PLXNA1, PLXNA2, PLXNA3, PLXNA4, PLXNB1, PLXNB2, PLXNB3, PLXNC1, PLXND1, PMAIP1, PML, PODN, PODXL, POLB,
POLR1C, POSTN, POTEF, POU5F1, PPARG, PPARGC1A, PPBP, PPIA, PPIC, PPIG, PPP1R9A, PPP4R3A, PRAME, PRDM10, PRELP, PREX2, PRKN, PRL, PROCR, PROK1, PROK2, PROM1, PROX1, PRR11, PRRX1,
PSEN1, PSMA7, PTCD3, PTCH1, PTEN, PTF1A, PTGER1, PTGER3, PTGER4, PTGFRN, PTGIS, PTGS1, PTGS2, PTHLH, PTK2, PTK2B, PTK7, PTN, PTPN1, PTPN11, PTPN3, PTPN4, PTPN6, PTPRB, PTPRC,
PTPRJ, PTPRO, PTPRQ, PTX3, PUM2, PVALB, PVR, PXN, RAB4A, RAB5A, RAC1, RAC2, RAC3, RAD23A, RAD23B, RAF1, RAP1B, RARA, RARS2, RASA1, RAX2, RBFOX3, RBPJ, RCAN1, RECK,
REG4, RELN, REM1, REN, RET, RGS5, RHO, RHOA, RHOB, RHOC, RHOF, RHOJ, RIGI, RIN2, RIPK1, RIPK3, RNF43, ROBO1, ROBO2, ROBO3, ROBO4, ROCK1, ROCK2, ROR1, ROR2,
RORA, ROS1, RPE65, RPL23A, RPS27A, RRAS, RRAS2, RTF1, RTN4R, RUNX1, RUNX1T1, RUNX2, RYK, S100A4, S100A9, S1PR1, SAA1, SAG, SCAI, SCARB1, SCGB2A2, SCN10A, SDC1, SDC3, SDC4,
SDHB, SDHC, SELE, SELL, SELP, SEMA3A, SEMA3B, SEMA3C, SEMA3D, SEMA3E, SEMA3F, SEMA3G, SEMA4A, SEMA4B, SEMA4C, SEMA4D, SEMA4F, SEMA4G, SEMA5A, SEMA5B, SEMA6A, SEMA6B, SEMA6C, SEMA6D, SEMA7A,
SERPINB12, SERPINB2, SERPINB5, SERPINC1, SERPINE1, SERPINE2, SERPINF1, SERPINH1, SETD3, SFRP2, SFTPB, SFTPD, SH2D2A, SHB, SHC1, SHC2, SHC3, SHC4, SHH, SIGLEC1, SIGLEC6, SIRT1, SKA1, SLC16A3, SLC16A4,
SLC1A7, SLC25A16, SLC27A1, SLC27A3, SLC29A1, SLC29A2, SLC2A1, SLC2A14, SLC2A3, SLC45A2, SLC5A5, SLIT1, SLIT2, SLIT3, SLPI, SMAD2, SMAD3, SMAD4, SMAD5, SMAD6, SMAD7, SMN1, SMTN, SMUG1, SMYD3,
SNAI1, SNAI2, SNCA, SNRK, SOCS1, SOCS2, SOD1, SOD2, SOS1, SOX17, SOX18, SOX2, SOX9, SP1, SP7, SPARC, SPHK1, SPHKAP, SPI1, SPON1, SPP1, SPRED1, SPRY1, SPRY2, SPRY3,
SPRY4, SRC, SRF, SRPK1, SST, SSTR1, SSTR2, SSTR3, SSTR4, SSTR5, STAB1, STAT1, STAT3, STAT5A, STAT5B, STAT6, STK11, STOX1, STX7, SULT2A1, SVEP1, SYK, TAB2, TAC3, TACR1,
TACR2, TACR3, TAF1C, TAGLN, TAL1, TAOK1, TBK1, TBP, TBX1, TBX18, TBX20, TBX5, TBXT, TCF21, TCF3, TCF4, TCOF1, TEK, TERT, TFAM, TFB2M, TFE3, TFPI, TFPI2, TFRC,
TG, TGFA, TGFB1, TGFB2, TGFB3, TGFBR1, TGFBR2, TGFBR3, THBD, THBS1, THBS2, THPO, THRA, THY1, TIAM2, TIE1, TIGAR, TIMP1, TIMP2, TIMP3, TJP1, TK1, TLR1, TLR10, TLR2,
TLR3, TLR4, TLR5, TLR6, TLR7, TLR8, TLR9, TMC4, TMCO4, TMEM184A, TMEM184B, TMEM204, TMEM245, TMEM74B, TNF, TNFRSF10A, TNFRSF11B, TNFRSF13C, TNFRSF1A, TNFRSF1B, TNFSF10, TNFSF11, TNS1, TOMM34, TOP1,
TOP2A, TP53, TPBG, TRAF1, TRAF7, TRIM21, TSC2, TSHR, TSLP, TTC38, TTN, TTR, TWIST1, TXN, TXNRD2, TYMP, TYMS, TYR, TYRO3, UBB, UBBP4, UBC, UBD, UBL4A, UBL4B,
UBL7, UBQLN1, UBQLN2, UBQLN3, UBQLN4, UBQLNL, UBTF, UNC5B, UNC93B1, UROD, USH2A, USHBP1, USP6NL, VASH1, VAV1, VAV2, VAV3, VCAM1, VCAN, VCL, VEGFA, VEGFB, VEGFC, VEGFD, VGF,
VHL, VIM, VLDLR, VNN1, VNN3P, VPS51, VSTM4, VTN, VWA1, VWA7, VWF, WDFY2, WDTC1, WIF1, WNT1, WNT11, WNT2, WNT2B, WNT3A, WNT4, WNT5A, WNT7A, WNT7B, WNT9A, WNT9B,
WT1, XCL1, XCL2, XIAP, XRCC3, XRCC5, YARS1, YES1, ZBTB10, ZEB1, ZEB2, ZFAND4, ZFPL1
